face development
Danio rerio, ZFIN single-gene phenotypes, by affected structure or process

The biological process whose specific outcome is the progression of a face from an initial condition to its mature state. The face is the ventral division of the head.

Identifier: GO:0060324
Parent terms: is a animal gross anatomical part developmental process; part of head development
Child terms with annotated genes: face morphogenesis (1)
Aspect: biological process

Genes whose perturbation gives this phenotype (3):
- phf21ab (PHD finger protein 21Ab): (disrupted) WT + MO1-phf21ab ZDB-PUB-120718-1
- smarca4a (SWI/SNF related BAF chromatin remodeling complex subunit ATPase 4a): (disrupted) smarca4a<a8/a8> ZDB-PUB-230427-57
- kdm6a (lysine demethylase 6A): (disrupted) WT + MO1-kdm6a ZDB-PUB-130207-17

Further genes annotated to more specific terms (1):
disp1
